# Defects in biotin (Btn) metabolism

Organism: Homo sapiens
Source: miEAA, miRPathDB Reactome mature

microRNAs (2):
- hsa-miR-455-5p
- hsa-miR-378a-3p
